microRNA set: EDEM1
Species: Homo sapiens
Database: miEAA, miRTarBase mature

microRNAs (41):
hsa-miR-1468-3p, hsa-miR-5047, hsa-miR-10b-3p, hsa-miR-888-5p, hsa-miR-96-5p, hsa-miR-92b-3p, hsa-miR-548f-5p, hsa-miR-371b-5p, hsa-miR-2052, hsa-miR-32-5p, hsa-miR-25-3p, hsa-miR-92a-3p, hsa-miR-6885-3p, hsa-miR-125b-5p, hsa-miR-204-5p, hsa-miR-4660, hsa-miR-4793-3p, hsa-miR-19b-2-5p, hsa-miR-548aj-5p, hsa-miR-367-3p, hsa-miR-1301-3p, hsa-miR-100-5p, hsa-miR-548aw, hsa-miR-616-5p, hsa-miR-4261,
hsa-miR-548g-5p, hsa-miR-491-3p, hsa-miR-4330, hsa-miR-549a-3p, hsa-miR-548x-5p, hsa-miR-335-5p, hsa-miR-3922-5p, hsa-miR-6715a-3p, hsa-miR-581, hsa-miR-19b-1-5p, hsa-miR-5692a, hsa-miR-363-3p, hsa-miR-3613-3p, hsa-miR-548c-3p, hsa-miR-373-5p, hsa-miR-19a-5p
